Organism: Homo sapiens
Source: Human Protein Atlas

Genes (32):
- ZNF529 (zinc finger protein 529): (potential, p 5.27e-4)
- SAMD13 (sterile alpha motif domain containing 13): (potential, p 1.15e-5)
- H1-0 (H1.0 linker histone): (potential, p 3.52e-4)
- LRRC55 (leucine rich repeat containing 55): (potential, p 5.32e-4)
- UPF3A (UPF3A regulator of nonsense mediated mRNA decay): (validated, p 2.23e-4)
- SAMM50 (SAMM50 sorting and assembly machinery component): (potential, p 9.91e-4)
- OPHN1 (oligophrenin 1): (validated, p 9.09e-4)
- NEUROD1 (neuronal differentiation 1): (validated, p 5.32e-5)
- MPST (mercaptopyruvate sulfurtransferase): (validated, p 1.54e-4)
- ARMCX6 (armadillo repeat containing X-linked 6): (potential, p 9.41e-4)
- SLC38A5 (solute carrier family 38 member 5): (potential, p 4.92e-4)
- RPL36A-HNRNPH2 (RPL36A-HNRNPH2 readthrough): (potential, p 5.85e-4)
- PRSS12 (serine protease 12): (potential, p 8.65e-4)
- HEY1 (hes related family bHLH transcription factor with YRPW motif 1): (validated, p 9.45e-4)
- COMMD2 (COMM domain containing 2): (potential, p 1.71e-4)
- SUSD5 (sushi domain containing 5): (validated, p 7.58e-4)
- ERCC1 (ERCC excision repair 1, endonuclease non-catalytic subunit): (potential, p 8.42e-4)
- NMB (neuromedin B): (potential, p 2.52e-4)
- MUS81 (MUS81 structure-specific endonuclease subunit): (validated, p 6.46e-4)
- ABCG2 (ATP binding cassette subfamily G member 2 (JR blood group)): (potential, p 2.42e-4)
- BEST3 (bestrophin 3): (validated, p 5.33e-4)
- ZNF81 (zinc finger protein 81): (potential, p 9.71e-5)
- ALG6 (ALG6 alpha-1,3-glucosyltransferase): (potential, p 7.39e-4)
- ANKRD10 (ankyrin repeat domain 10): (potential, p 9.12e-4)
- ZNF540 (zinc finger protein 540): (potential, p 1.39e-4)
- ZNF581 (zinc finger protein 581): (potential, p 1.91e-4)
- H2AC25 (H2A clustered histone 25): (validated, p 2.15e-4)
- EDN3 (endothelin 3): (potential, p 1.16e-4)
- HES5 (hes family bHLH transcription factor 5): (validated, p 4.89e-4)
- MSTN (myostatin): (validated, p 6.28e-4)
- ADAMTS15 (ADAM metallopeptidase with thrombospondin type 1 motif 15): (validated, p 4.27e-4)
- COG2 (component of oligomeric golgi complex 2): (potential, p 4.34e-4)

Gene class: Favorable prognostic genes in Glioblastoma Multiforme (TCGA)
